Organism: Homo sapiens
Source: Harmonizome dataset HMDB Metabolites of Enzymes
Set type: metabolite
Association: protein-metabolite associations by manual literature curation
Measurement: association by literature curation

Genes (34):
- APOA1 (apolipoprotein A1)
- APOA4 (apolipoprotein A4)
- APOA5 (apolipoprotein A5)
- APOB (apolipoprotein B)
- APOC3 (apolipoprotein C3)
- APOE (apolipoprotein E)
- CD36 (CD36 molecule (CD36 blood group))
- CEL (carboxyl ester lipase)
- CES1 (carboxylesterase 1)
- CETP (cholesteryl ester transfer protein)
- CPT1A (carnitine palmitoyltransferase 1A)
- CPT1B (carnitine palmitoyltransferase 1B)
- CPT2 (carnitine palmitoyltransferase 2)
- DGAT1 (diacylglycerol O-acyltransferase 1)
- DGAT2 (diacylglycerol O-acyltransferase 2)
- LIPA (lipase A, lysosomal acid type)
- LIPC (lipase C, hepatic type)
- LIPE (lipase E, hormone sensitive type)
- LIPF (lipase F, gastric type)
- LIPG (lipase G, endothelial type)
- LPL (lipoprotein lipase)
- MGLL (monoglyceride lipase)
- MOGAT1 (monoacylglycerol O-acyltransferase 1)
- MOGAT2 (monoacylglycerol O-acyltransferase 2)
- MOGAT3 (monoacylglycerol O-acyltransferase 3)
- MTTP (microsomal triglyceride transfer protein)
- P4HB (prolyl 4-hydroxylase subunit beta)
- PLB1 (phospholipase B1)
- PNLIP (pancreatic lipase)
- PNLIPRP1 (pancreatic lipase related protein 1)
- PNLIPRP2 (pancreatic lipase related protein 2 (gene/pseudogene))
- PNPLA3 (patatin like domain 3, 1-acylglycerol-3-phosphate O-acyltransferase)
- PNPLA4 (patatin like domain 4, phospholipase and triacylglycerol lipase)
- SLC27A1 (solute carrier family 27 member 1)

Gene list: TG(22:1(13Z)/20:1(11Z)/22:1(13Z))
Link: http://www.hmdb.ca/metabolites/HMDB51595
